Organism: Saccharomyces cerevisiae S288C
Source: Gene Ontology annotations
Aspect: biological process
Evidence codes: IEA electronic annotation; IGI genetic interaction

Genes annotated directly (2):
- MIP6 (Mip6p): involved in, IGI with PES4 (part of sporulation; has input SSP2) PMID:28193845; IGI with PES4 (part of sporulation; has input SPS4) PMID:28193845; IEA
- PES4 (Pes4p): involved in, IGI with MIP6 (part of sporulation; has input SSP2) PMID:28193845; IGI with MIP6 (part of sporulation; has input SPS4) PMID:28193845; IEA

GO term: mRNA localization resulting in post-transcriptional regulation of gene expression
Any process that modulates the frequency, rate or extent of gene expression after the production of a mRNA transcript by its transport into, or maintenance in, a specific location within the cell.
Identifier: GO:0010609
Synonyms: mRNA localisation resulting in posttranscriptional regulation of gene expression; mRNA localization resulting in posttranscriptional regulation of gene expression; posttranscriptional regulation of gene expression by mRNA localisation; posttranscriptional regulation of gene expression by mRNA localization
Parent terms: is a intracellular mRNA localization; is a post-transcriptional regulation of gene expression
